microRNA set: lipid localization (GO:0010876)
Species: Homo sapiens
Database: miEAA, GO Annotations indirect mature

microRNAs (7):
- hsa-miR-320a-3p
- hsa-miR-31-5p
- hsa-miR-1207-5p
- hsa-miR-423-3p
- hsa-miR-187-3p
- hsa-miR-26b-5p
- hsa-miR-615-3p
